# negative regulation of lipid metabolic process

Organism: Gallus gallus
Source: Gene Ontology annotations
Aspect: biological process
Evidence codes: IEA electronic annotation

Any process that stops, prevents, or reduces the frequency, rate or extent of the chemical reactions and pathways involving lipids.

Genes annotated directly (1):
- CCDC3 (coiled-coil domain containing 3): involved in, IEA

Further genes annotated to more specific terms (42):
- WNT4 (Wnt family member 4)
- SORL1 (sortilin related receptor 1)
- INSIG1 (insulin induced gene 1)
- ACACB (acetyl-CoA carboxylase beta)
- RFWD2 (ring finger and WD repeat domain 2)
- PDE3B (phosphodiesterase 3B)
- C7orf50 (C7orf50 homolog)
- FANCD2OS (FANCD2 opposite strand)
- GPER1 (G protein-coupled estrogen receptor 1)
- SIK1 (salt inducible kinase 1)
- ABCA2 (ATP binding cassette subfamily A member 2)
- NFKB1 (nuclear factor kappa B subunit 1)
- ALK (ALK receptor tyrosine kinase)
- ENDOU (endonuclease, poly(U) specific)
- DCAF5 (DDB1 and CUL4 associated factor 5)
- BMP2 (bone morphogenetic protein 2)
- BRCA1 (BRCA1 DNA repair associated)
- CIDEC (cell death inducing DFFA like effector c)
- SOX9 (SRY-box 9)
- ASXL3 (additional sex combs like 3, transcriptional regulator)
- PROX1 (prospero homeobox 1)
- PAK4 (p21 (RAC1) activated kinase 4)
- PIBF1 (progesterone immunomodulatory binding factor 1)
- APPL2 (adaptor protein, phosphotyrosine interacting with PH domain and leucine zipper 2)
- DKK3 (dickkopf WNT signaling pathway inhibitor 3)
- UBR4 (ubiquitin protein ligase E3 component n-recognin 4)
- PRMT3 (protein arginine methyltransferase 3)
- PLIN1 (perilipin 1)
- SIRT4 (sirtuin 4)
- ADRA2A (adrenoceptor alpha 2A)
- FGF19 (fibroblast growth factor 19)
- ANGPTL4 (angiopoietin like 4)
- WDTC1 (WD and tetratricopeptide repeats 1)
- BMP5 (bone morphogenetic protein 5)
- NCOR1 (nuclear receptor corepressor 1)
- ERLIN1 (ER lipid raft associated 1)
- ERLIN2 (ER lipid raft associated 2)
- APOC3 (apolipoprotein C3)
- REST (RE1 silencing transcription factor)
- SIRT1 (sirtuin 1)
- CH25H (cholesterol 25-hydroxylase)
- CIDEA (cell death-inducing DFFA-like effector a)

Identifier: GO:0045833
Synonyms: down regulation of lipid metabolic process; down-regulation of lipid metabolic process; downregulation of lipid metabolic process; negative regulation of lipid metabolism
Parent terms: is a negative regulation of metabolic process; is a regulation of lipid metabolic process
Regulates: negatively regulates lipid metabolic process
Child terms with annotated genes: negative regulation of isoprenoid metabolic process (1); negative regulation of fatty acid metabolic process (15); negative regulation of steroid metabolic process (14); negative regulation of lipid catabolic process (11); negative regulation of lipid biosynthetic process (26); negative regulation of triglyceride metabolic process (6); negative regulation of phospholipid metabolic process (1)
